LRFN4 (Homo sapiens): relations recorded in MSigDB transcription factor motif sets

LRFN4 has its expression controlled by AR; CEBPB; ESR1; ESRRA; ETS1; ETS2; ETV4; HNF4A; MYC; PAX4; PPARA; STAT1; TCF3; ZEB1.